M2 macrophage, Brain, Glioma
Homo sapiens, CellMarker 2.0

Cell Ontology: CL:0000890
Papers: Immunogenomic analysis reveals LGALS1 contributes to the immune heterogeneity and immunosuppression in glioma. International journal of cancer 2019 (PMID 30613962) | EVA1C Is a Potential Prognostic Biomarker and Correlated With Immune Infiltration Levels in WHO Grade II/III Glioma. Frontiers in immunology 2021 (PMID 34267752) | Immune Infiltrating Cells-Derived Risk Signature Based on Large-scale Analysis Defines Immune Landscape and Predicts Immunotherapy Responses in Glioma Tumor Microenvironment. Frontiers in immunology 2021 (PMID 34489938) | Single-cell analysis of human glioma and immune cells identifies S100A4 as an immunotherapy target. Nature communications 2022 (PMID 35140215)
Tissue: Brain
Condition: Glioma

Marker genes (6):
- CD163 (CD163 molecule): experiment (PMID 30613962, 34267752); review (PMID 34489938, 35140215)
- CD68 (CD68 molecule): experiment (PMID 30613962); review (PMID 34489938)
- MRC1 (mannose receptor C-type 1): reported as CD206; experiment (PMID 30613962)
- MS4A4A (membrane spanning 4-domains A4A): experiment (PMID 34267752)
- MSR1 (macrophage scavenger receptor 1): reported as CD204; experiment (PMID 30613962); review (PMID 35140215)
- VSIG4 (V-set and immunoglobulin domain containing 4): experiment (PMID 34267752)
